Gene set: SF126
Species: Homo sapiens
Database: Harmonizome dataset CCLE Cell Line Gene CNV Profiles
Set type: cell line
Association: gene-cell line associations by copy number variation of gene across cell lines
Measurement: copy number variation by microarray

High copy number (95):
- CTNND2 (catenin delta 2)
- DGKB (diacylglycerol kinase beta)
- RORA (RAR related orphan receptor A)
- GCG (glucagon)
- DPP4 (dipeptidyl peptidase 4)
- FAP (fibroblast activation protein alpha)
- IFIH1 (interferon induced with helicase C domain 1)
- GCA (grancalcin)
- SLC4A10 (solute carrier family 4 member 10)
- SP140L (SP140 like nuclear body protein)
- MPND (MPN domain containing)
- STAP2 (signal transducing adaptor family member 2)
- SH3GL1 (SH3 domain containing GRB2 like 1, endophilin A2)
- MRPS30 (mitochondrial ribosomal protein S30)
- SLC45A2 (solute carrier family 45 member 2)
- RXFP3 (relaxin family peptide receptor 3)
- TARS1 (threonyl-tRNA synthetase 1)
- LOC340113
- ADAMTS12 (ADAM metallopeptidase with thrombospondin type 1 motif 12)
- NPR3 (natriuretic peptide receptor 3)
- SUB1 (SUB1 regulator of transcription)
- PURPL (p53 upregulated regulator of p53 levels)
- GSTA2 (glutathione S-transferase alpha 2)
- LSP1P3 (LSP1 pseudogene 3)
- AMACR (alpha-methylacyl-CoA racemase)
- C1QTNF3 (C1q and TNF related 3)
- TUBBP5 (tubulin beta pseudogene 5)
- GDNF (glial cell derived neurotrophic factor)
- LOC401177
- MIR4279 (microRNA 4279)
- MTMR12 (myotubularin related protein 12)
- CDH6 (cadherin 6)
- IL7R (interleukin 7 receptor)
- CSF1 (colony stimulating factor 1)
- DAB2 (DAB adaptor protein 2)
- DROSHA (drosha ribonuclease III)
- C5orf22 (chromosome 5 open reading frame 22)
- SPEF2 (sperm flagellar and cilia associated 2)
- ZFR (zinc finger RNA binding protein)
- LOC646719
- FGF10 (fibroblast growth factor 10)
- SLC1A3 (solute carrier family 1 member 3)
- C9 (complement C9)
- CPLANE1 (ciliogenesis and planar polarity effector complex subunit 1)
- CDH9 (cadherin 9)
- NUP155 (nucleoporin 155)
- AHCYL1 (adenosylhomocysteinase like 1)
- NIPBL (NIPBL cohesin loading factor)
- PRDM9 (PR/SET domain 9)
- BASP1-AS1 (BASP1 antisense RNA 1)
- BASP1 (brain abundant membrane attached signal protein 1)
- CDH18 (cadherin 18)
- PMCHL1 (pro-melanin concentrating hormone like 1 (pseudogene))
- CAPSL (calcyphosine like)
- FYB1 (FYN binding protein 1)
- CFAP90 (cilia and flagella associated protein 90)
- FASTKD3 (FASTK mitochondrial RNA regulator 3)
- SKP2 (S-phase kinase associated protein 2)
- MIR580 (microRNA 580)
- NADK2 (NAD kinase 2, mitochondrial)
- EGFLAM-AS4 (EGFLAM antisense RNA 4)
- EGFLAM (EGF like, fibronectin type III and laminin G domains)
- MTRR (5-methyltetrahydrofolate-homocysteine methyltransferase reductase)
- WDR70 (WD repeat domain 70)
- C1QTNF3-AMACR (C1QTNF3-AMACR readthrough (NMD candidate))
- UGT3A1 (UDP glycosyltransferase family 3 member A1)
- UGT3A2 (UDP glycosyltransferase family 3 member A2)
- RETREG1 (reticulophagy regulator 1)
- LMBRD2 (LMBR1 domain containing 2)
- LOC340107
- MARCHF11 (membrane associated ring-CH-type finger 11)
- ZNF622 (zinc finger protein 622)
- MIR3650 (microRNA 3650)
- TAS2R1 (taste 2 receptor member 1)
- TTC23L (tetratricopeptide repeat domain 23 like)
- RAD1 (RAD1 checkpoint DNA exonuclease)
- DNAJC21 (DnaJ heat shock protein family (Hsp40) member C21)
- BRIX1 (biogenesis of ribosomes BRX1)
- AGXT2 (alanine--glyoxylate aminotransferase 2)
- MIR4458 (microRNA 4458)
- MIR4458HG (MIR4458 host gene)
- LIFR (LIF receptor subunit alpha)
- LOC729506
- RICTOR (RPTOR independent companion of MTOR complex 2)
- MIR4636 (microRNA 4636)
- RANBP3L (RAN binding protein 3 like)
- SNHG18 (small nucleolar RNA host gene 18)
- SNORD123 (small nucleolar RNA, C/D box 123)
- MIR4278 (microRNA 4278)
- MYO10 (myosin X)
- SRD5A1 (steroid 5 alpha-reductase 1)
- TENT4A (terminal nucleotidyltransferase 4A)
- ADCY2 (adenylate cyclase 2)
- PRLR (prolactin receptor)
- LINC01020 (long independently transcribed non-coding RNA 1020)

Low copy number (373):
EBPL, FNDC3A, NEBL, SUPT20H, ARL11, KPNA3, CSNK1A1L, PFKFB3, GNRHR2, PEX11B, RBM8A, NUDT17, HJV, PIAS3, ITGA10, POLR3C, TXNIP, POLR3GL, ANKRD34A, LIX1L, GPHRB, GJA8, PDIA3P1, PRKAB2, CHD1L,
HYDIN2, MIR5087, SETDB2, PHF11, MTMR11, OTUD7B, SF3B4, H2AC21, H2AC20, SV2A, BOLA1, H2BC21, H3C13, H2BC20P, PRPF3, CGN, MIR554, FALEC, ECM1, CTSS, MIR4257, ADAMTSL4, MCL1, ENSA, CTSK,
GOLPH3L, ANXA9, TARS2, PLEKHO1, MLLT11, C1orf56, CDC42SE1, BNIPL, MINDY1, TIPE2, TNFAIP8L2-SCNM1, SEMA6C, CERS2, VPS72, TMOD4, LYSMD1, SCNM1, PSMD4, PI4KB, GABPB2, ZNF687, RFX5, PIP5K1A, SELENBP1, RPTN,
TCHHL1, S100A10, S100A11, C2CD4D, THEM5, THEM4, LOC100132111, FLG, LINGO4, RIIAD1, OAZ3, CELF3, FCGR1A, SETDB1, LCE4A, LCE1F, LCE2A, LCE3A, LCE2D, KPRP, CD160, RNF115, GPHRA, FLG2, LTAP1,
HAX1, MIR190B, CFAP141, RAB13, JTB, CRTC2, CREB3L4, SLC39A1, RPS27, IL6R, DENND4B, SPRR2C, SPRR2F, SPRR2G, SLC27A3, GATAD2B, SPRR3, CHTOP, S100A13, S100A1, S100A16, S100A14, LORICRIN, SPRR2D, LELP1,
SPRR1B, SPRR1A, SPRR2E, SPRR4, S100A6, S100A3, S100A2, ILF2, S100A4, S100A5, NPR1, SPRR2A, PRR9, SPRR2B, PGLYRP3, AQP10, ATP8B2, PGLYRP4, S100A7, S100A7P3, LCE6A, SMCP, S100A7A, IVL, S100A8,
LCE1B, LCE1A, S100A12, HORMAD1, LCE1C, CRNN, LCE5A, CRCT1, SEC22B, ANP32E, APH1A, CA14, C1orf54, CIART, CENPT, KATNAL1, WDR37, MLNR, NBPF10, CAB39L, ANKRD35, ACP6, FMO5, RCBTB1, MACROD2-AS1,
RPRD2, POGZ, TCHH, HRNR, TUFT1, MRPL9, TSNAXIP1, PDZK1, STPG3, ANAPC2, TUBB4B, RNF224, CIMIP2A, NDOR1, SLC34A3, RNF208, STPG3-AS1, SSNA1, TPRN, TMEM203, CYSRT1, NRARP, NELFB, TPM3, UBAP2L,
NUP210L, MRPS21, CDADC1, LOC728989, VPS45, PRUNE1, TDRKH, SNX27, LCE2B, SNAPIN, LCE2C, CHRNB2, LCE3D, LOC257396, MOCS2, NOTCH2NLA, ARMC3, GJA5, BCL9, PSMB4, SHE, UBE2Q1, TDRD10, LCE3E, ENTPD8,
NSMF, NOXA1, MROH9, RORC, KPLCE, ADAR, PLXNC1, PNPLA7, KRAS, PDCL3P4, ARB2BP, PCNP, ZBTB11, TRMT10C, IMPG2, ZBTB11-AS1, RPL24, FAT2, DIP2C, LINC00624, ARNT, OR5K1, OR5K2, GPR15, CLDND1,
ST3GAL6-AS1, ST3GAL6, S100A9, OR5H15, OR5AC2, OR5H1, OR5H14, OR5K4, OR5H6, OR5H2, SENP7, CEP97, NBPF14, CR1L, RB1, MICAL2, ENTPD1-AS1, OR5K3, CPOX, GABRR3, RIOX2, TFG, CDC50CP, NXPE3, LINC01205,
LINC00488, DPPA2, C3orf85, DPPA4, SDHAP2, CRYBG3, RPL23AP7, DHFR2, NSUN3, ARL6, GPC6, TOR4A, SRGAP2B, INTS3, LINC00879, STX19, TBC1D23, TOMM70, LNP1, NFKBIZ, ZPLD1, NIT2, TMEM45A, COL8A1, MIR3921,
LINC00636, RETNLB, LOC152225, PROS1, PPIAL4E, ARL13B, TRIM29, OAF, LOC649133, BBX, CCDC54, LINC00635, TRAT1, HHLA2, CIP2A, KRT16P3, POU2F3, DCBLD2, SMARCA2, TLCD4-RWDD3, AMPH, RCL1, DZIP3, LINC00882, IFT57,
CD47, TMEM236, NECTIN1, NXPH2, MIR511, MYH15, CBLB, MORC1, SLC8A1, SPOPL, KCNH7, ADGRG7, ABI3BP, FILIP1L, CMSS1, MRC1, NEGR1-IT1, ALCAM, HNMT, MYO19, DMBT1, SMCHD1, EPHA6, GUCA1C, NBPF15,
ACTR3BP5, LINC00999, PDE4DIP, SEPTIN7P9, NUTM2A-AS1, JAK2, HSD17B7P2, GOLGA6L4, LOC100129055, OR2T10, OR2T11, ZNF33A, ZNF25, LINC00869, PFN1P2, LOC653513, NBPF9, THADA, NBPF11, ZNF37A, ZNF33BP1, FGF7P3, ZNF248
